# DNA catabolic process

Organism: Homo sapiens
Source: Gene Ontology annotations
Aspect: biological process
Evidence codes: IBA biological aspect of ancestor; IDA direct assay; IEA electronic annotation; IMP mutant phenotype; ISS sequence or structural similarity

The cellular DNA metabolic process resulting in the breakdown of DNA, deoxyribonucleic acid, one of the two main types of nucleic acid, consisting of a long unbranched macromolecule formed from one or two strands of linked deoxyribonucleotides, the 3'-phosphate group of each constituent deoxyribonucleotide being joined in 3',5'-phosphodiester linkage to the 5'-hydroxyl group of the deoxyribose moiety of the next one.

Genes annotated directly (19):
- MUS81 (MUS81 structure-specific endonuclease subunit): acts upstream of or within, IMP PMID:23361013 | involved in, IEA
- ISG20 (interferon stimulated exonuclease gene 20): involved in, IDA PMID:11401564; IBA
- DNASE1L3 (deoxyribonuclease 1L3): involved in, IEA
- TREX1 (three prime repair exonuclease 1): involved in, IBA
- DNASE1L2 (deoxyribonuclease 1 like 2): involved in, IEA; IBA
- REXO4 (RNA exonuclease 4): involved in, IDA PMID:21602889; IBA
- FBH1 (F-box DNA helicase 1): acts upstream of or within, IMP PMID:23361013
- DNASE1 (deoxyribonuclease 1): involved in, IEA; IBA; ISS PMID:29191910
- ENDOG (endonuclease G): involved in, IEA
- DFFB (DNA fragmentation factor subunit beta): involved in, IMP PMID:19944011
- SETMAR (SET and mariner transposase domain methyltransferase): involved in, IDA PMID:20521842; IDA PMID:21491884; IMP PMID:24573677
- NME8 (NME/NM23 family member 8): involved in, IDA PMID:16313181
- TREX2 (three prime repair exonuclease 2): involved in, IBA
- APEX1 (apurinic/apyrimidinic endodeoxyribonuclease 1): involved in, IDA PMID:1627644
- NME5 (NME/NM23 family member 5): involved in, IDA PMID:16313181
- DNASE2 (deoxyribonuclease 2, lysosomal): involved in, IEA
- NME1 (NME/NM23 nucleoside diphosphate kinase 1): involved in, IDA PMID:11694515; IDA PMID:14960567; IDA PMID:16313181
- NME7 (NME/NM23 family member 7): involved in, IDA PMID:16313181
- DNASE1L1 (deoxyribonuclease 1 like 1): involved in, IEA; IBA

Further genes annotated to more specific terms (7):
CECR2 DFFA DICER1 DNASE2B EXOG FOXL2 VPS54

Identifier: GO:0006308
Synonyms: DNA breakdown; DNA catabolism; DNA degradation
Parent terms: is a DNA metabolic process; is a nucleic acid catabolic process
Child terms with annotated genes: apoptotic DNA fragmentation (12); mitochondrial DNA catabolic process (1)
